# GOMF_ADP_PHOSPHATASE_ACTIVITY

Organism: Homo sapiens
Source: MSigDB 2026.2.Hs, GO molecular function

ADP phosphatase activity

Members (10):
- ENTPD2 (ectonucleoside triphosphate diphosphohydrolase 2)
- ENTPD5 (ectonucleoside triphosphate diphosphohydrolase 5)
- PGP (phosphoglycolate phosphatase)
- ENTPD8 (ectonucleoside triphosphate diphosphohydrolase 8)
- ENTPD1 (ectonucleoside triphosphate diphosphohydrolase 1)
- ADPRM (ADP-ribose/CDP-alcohol diphosphatase, manganese dependent)
- ALPL (alkaline phosphatase, biomineralization associated)
- CANT1 (calcium activated nucleotidase 1)
- SLC25A42 (solute carrier family 25 member 42)
- ENTPD3 (ectonucleoside triphosphate diphosphohydrolase 3)

Exact source: GO:0043262
